negative regulation of Fas signaling pathway
Homo sapiens, Gene Ontology annotations

Any process that stops, prevents or reduces the frequency, rate or extent of Fas signaling pathway.

Identifier: GO:1902045
Synonyms: down regulation of Apo-1 signaling pathway; down regulation of CD95 signaling pathway; down regulation of Fas receptor signaling pathway; down regulation of Fas signaling pathway; down regulation of FasR signaling pathway; down-regulation of Apo-1 signaling pathway
Parent terms: is a negative regulation of signal transduction; is a regulation of Fas signaling pathway
Regulates: negatively regulates Fas signaling pathway
Aspect: biological process
Evidence codes: IMP mutant phenotype; NAS non-traceable author statement

Genes annotated directly (5):
- IL2RG (interleukin 2 receptor subunit gamma): involved in, NAS PMID:23610432
- IL7 (interleukin 7): involved in, NAS PMID:23610432
- IL7R (interleukin 7 receptor): involved in, NAS PMID:23610432
- SMAD5 (SMAD family member 5): acts upstream of or within, IMP (occurs in granulosa cell; part of negative regulation of apoptotic process) PMID:26400397
- TMBIM1 (transmembrane BAX inhibitor motif containing 1): involved in, IMP PMID:21107705

Complexes and other annotated entities (1):
- Interleukin-7 sIL7RA-IL2RG receptor-ligand potentiating complex: involved in, NAS PMID:23610432
